peripheral perisynaptic glial cell
Drosophila melanogaster, Alliance of Genome Resources curated wild-type expression

Glial cell in a neuromuscular junction that interacts with fine terminal axon branches of a motor neuron that synapse with the muscle (Strauss et al., 2015). Its cell body is located in the periphery, near the terminal branches of the motor axons (Strauss et al., 2015). Several perisynaptic glial cell are present over the muscle surface, with each one occupying a distinct territory and contacting local synapses (Strauss et al., 2015). These cells also have processes that interact with trachea (Danjo et al., 2011).

Identifier: FBbt:00111306
Synonyms: PPG
Parent terms: is a PNS glial cell; part of neuromuscular junction

Genes expressed here (1):
- drpr (draper): (third instar larval stage, immunohistochemistry) PMID:19707574
